Set: GOBP_STRIATED_MUSCLE_CELL_DEVELOPMENT
Species: Mus musculus
Database: MSigDB 2026.2.Mm, GO biological process
Description: striated muscle cell development
Exact source: GO:0055002

Members (212):
Cav3, Casq2, Zfp418, Tcap, Adra1a, Actn3, Acta1, Akap1, Vegfa, Nkx2-6, Casq1, Nkx2-5, Cntnap1, Flnc, Mybpc1, Dner, Pak1, Spg11, Nebl, Tpm1, Lmod3, Fhl2, Parp2, Ang2, Dmd,
Pdlim5, Plec, Ddx39b, Sgcd, Dcaf8, Capn3, Adprhl1, Ark2n, Fbxo22, Tbx3, Agtr2, Wdr1, Myocd, Kel, Tmem182, Smyd3, Bmpr1a, Mylk4, Asb2, Klhl40, Stac3, Bmp10, Map2k4, Ctdp1, Isl1,
Trip10, Gsk3b, Adrb1, Alpk3, Ryr1, Tomm70a, Myod1, Maml1, Prkd1, Sdc1, G6pdx, Ep300, Fdps, Tmod4, Myh6, Myoz1, Meis1, Atg7, Camk2d, Slc8a1, P2rx2, Hdac9, Myog, Lmod2, Akap6,
Itgb1, Krt8, Hdac5, Myl9, Mfn2, Myf5, Mef2c, Xk, Pmp22, Hnrnpu, Nppa, Edn1, Gata4, Bmp4, Hamp2, Csrp1, Tnnt3, Mypn, Nrap, Prox1, Ttn, Cav2, Met, Zmpste24, Tbx18,
Rbm10, Smo, Nr3c1, Ppp3cb, Wnt10b, Lmod1, Gsk3a, Popdc2, Fhod3, Sorbs2, Yy1, Foxp1, Tmod2, Adra1b, Ankrd23, Homer1, Slc25a4, Mtor, Selenon, Myo18b, Shox2, Mylk3, Naglu, Col6a1, Hdac4,
Ccn4, Srf, Bcl2, Smad4, Prickle1, Tnnt1, Pgm5, Synpo2l, Ski, Dicer1, Myom2, Mybpc2, Myl2, Lrrc10, Cxadr, Gpx1, G6pd2, Mybpc3, Rgs4, Ppp3ca, Cfl2, Prkg1, Myorg, Cavin4, Six4,
Atg5, Trim63, Mir351, Pdgfra, Cdk1, Nfatc2, Hey2, Nfatc3, Flii, Sgcb, Myh11, Rcan1, Igf1, Prkar1a, Lmna, Rgs2, Pi16, Tmod1, Klhl41, Bin3, Mybph, Mir208a, Akap13, Tbx5, Myoz2,
Pdgfrb, Tnnt2, Ccnb1, Actg1, Csrp3, Agt, Neb, Cacna1s, Cntnap2, Ldb3, Myom1, Myom3, Pin1, Col14a1, Myoz3, Actn2, Speg, Alpk2, Tmod3, Pin1rt1, Hamp, Ppara, Dyrk1a, Hdac2, Ctcf,
Actc1, Popdc1, Myh10, Myf6, Sirt1, Krt19, Csrp2, Large1, Cflar, Xirp1, Neurl2, Pitx2
